Organism: Mus musculus
Source: Mouse Genome Informatics, Mammalian Phenotype annotations of single-gene genotypes

Genes whose perturbation gives this phenotype (22):
- Slc1a1 (solute carrier family 1 (neuronal/epithelial high affinity glutamate transporter, system Xag), member 1): Slc1a1<tm1b(KOMP)Wtsi>/Slc1a1<tm1b(KOMP)Wtsi>
- Bld (blind): Bld/Bld<+> PMID:5656921
- Egfr (epidermal growth factor receptor): Egfr<tm1Rdk>/Egfr<tm1Rdk> PMID:7630400
- Alm (anterior lenticonus with microphthalmia): Alm/Alm<+> PMID:7035547
- Pfn1 (profilin 1): Pfn1<tm1a(EUCOMM)Wtsi>/Pfn1<+>
- Abcg2 (ATP binding cassette subfamily G member 2 (Junior blood group)): Abcg2<tm1.1(KOMP)Vlcg>/Abcg2<+>
- Dcaf15 (DDB1 and CUL4 associated factor 15): Dcaf15<tm1a(EUCOMM)Hmgu>/Dcaf15<tm1a(EUCOMM)Hmgu>
- Tgfb2 (transforming growth factor, beta 2): Tgfb2<tm1Doe>/Tgfb2<tm1Doe> PMID:11784073
- Myo10 (myosin X): Myo10<tm2(KOMP)Wtsi>/Myo10<tm2(KOMP)Wtsi>
- Pxdn (peroxidasin): Pxdn<mhdakta048>/Pxdn<mhdakta048> PMID:24895407
- Cubn (cubilin): Cubn<tm1b(EUCOMM)Hmgu>/Cubn<+>
- Agap1 (ArfGAP with GTPase domain, ankyrin repeat and PH domain 1): Agap1<tm1a(EUCOMM)Wtsi>/Agap1<tm1a(EUCOMM)Wtsi>
- Cm (coloboma deletion region): Cm/+ PMID:7283170
- Rab24 (RAB24, member RAS oncogene family): Rab24<tm1.1(KOMP)Wtsi>/Rab24<tm1.1(KOMP)Wtsi>
- Camsap3 (calmodulin regulated spectrin-associated protein family, member 3): Camsap3<tm1a(EUCOMM)Wtsi>/Camsap3<tm1a(EUCOMM)Wtsi>
- Zbtb4 (zinc finger and BTB domain containing 4): Zbtb4<tm1.1(KOMP)Vlcg>/Zbtb4<tm1.1(KOMP)Vlcg>
- Foxe3 (forkhead box E3): Foxe3<dyl>/Foxe3<dyl> PMID:10652278; Foxe3<tm1Pca>/Foxe3<tm1Pca> PMID:17064680; Foxe3<dyl>/Foxe3<tm1Pca> PMID:17064680
- Idc (iris dysplasia with cataract): Idc/Idc<+> PMID:7035547
- Pax6 (paired box 6): Pax6<Sey-Dey>/Pax6<+> PMID:103464; Pax6<132-14Neu>/Pax6<+> PMID:7035547; Pax6<tm1Pgr>/Pax6<+> PMID:20538882; 9 more
- Pitx3 (paired-like homeodomain transcription factor 3): Pitx3<eyl>/Pitx3<eyl> PMID:20033184
- Ube3b (ubiquitin protein ligase E3B): Ube3b<em1(IMPC)Bay>/Ube3b<+>
- Rnf168 (ring finger protein 168): Rnf168<tm2b(EUCOMM)Hmgu>/Rnf168<tm2b(EUCOMM)Hmgu>

Phenotype: fused cornea and lens
condition in which the transparent anterior portion of the fibrous coat of the eye is joined to the transparent biconvex cellular refractive structure lying between the iris and vitreous humor of the eye
Identifier: MP:0001307
Synonyms: cornea and lens fusion; cornea/lens fusion; fused cornea/lens
Parent terms: is a abnormal cornea morphology; is a abnormal lens development
